Gene set: VHS1
Species: Saccharomyces cerevisiae
Database: YeastEnrichr library PPI Hubs BioGRID 2018
Set type: interaction partners of the named gene

Genes (72):
ACK1, AKL1, ARF3, ASK10, BCY1, BMS1, BNA1, CCR4, CDC13, CDC14, CIN5, CMS1, CRM1, CSM1, CYR1, DHH1, DIB1, ELP2, ELP3, FAU1, FMP46, GLC7, IKI3, IMP2, ISW1,
LRS4, MAM33, MBR1, MER1, MGA1, MPC54, MPT5, MRX6, MSN1, NAB2, NCL1, NET1, NUM1, PAA1, PAN5, PFK26, PTC4, PUF2, RCL1, RGC1, RIM4, RKM4, RPA135, RRN10, RRN9,
SDS22, SEF1, SIP2, SIP5, SIR2, SKT5, SKY1, SOL1, SOL2, SPT16, SSB2, STR2, STR3, SYF1, TOF2, TPS1, UBP6, UBP7, UTR1, YDL177C, YGR237C, YML045W-A
